Gene set: PMC3498381-pone.0048875.s007.doc-0-Table S2 Homotypic TMD Interaction P-values Using Tukey-Kramer Method TTN
Species: Homo sapiens
Database: Enrichr library Rummagene kinases
Study: PMC3498381
Set type: gene sets mined from supplementary tables of open-access papers
Resource: https://rummagene.com/

Genes (10):
- TLR1 (toll like receptor 1)
- TLR2 (toll like receptor 2)
- TLR3 (toll like receptor 3)
- TLR4 (toll like receptor 4)
- TLR5 (toll like receptor 5)
- TLR6 (toll like receptor 6)
- TLR7 (toll like receptor 7)
- TLR8 (toll like receptor 8)
- TLR9 (toll like receptor 9)
- TTN (titin)
